# Nr5a2 (nuclear receptor subfamily 5, group A, member 2) (part 1 of 3)

Organism: Mus musculus
Source: UniBind robust binding sites
Method: ChIP-seq peaks with a well-placed motif match, within 1000 bases of a transcription start site; from most of the collection's experiments

Genes with a site, most supported first (7953):
Pcmtd1, Mcm3, Gm20587, Plcl1, Ndufa10, Tmem37, Timm17a, Shcbp1l, Cox20, ENSMUSG00000086350, Snx3, Mir1929, Psap, Cabcoco1, Gpx4, Oaz1, Tle5, BC025920, Actr6, Slc25a3, Atp5f1b, ENSMUSG00000111947, Pa2g4, Zmat5, Ppia,
Rap1gap2, Rpa1, Smyd4, Nufip2, Myo18a, ENSMUSG00000081249, Nfe2l1, Kpnb1, Mllt6, Nags, Slc25a39, Arhgap27, LOC115487808, Slc25a19, Slc25a10, ENSMUSG00000086929, Narf, Pfn4, Fam228b, Platr19, Taf1b, Zfp184, Gm11280, H4c9, Iars1,
Macroh2a1, Tmem161b, A230107N01Rik, Pde4d, Arl15, Itga1, Gm49395, ENSMUSG00000072723, Gm26661, Dph3, Oxnad1, Gm49123, Dmtn, Dock9, Amacr, Cyrib, Vps28, Snx29, Cpped1, Gm15760, Tfrc, Gm15829, Atp5pf, Hemk2, Mpc1,
Ciao3, Alkbh7, Osbpl1a, Reep2, Esrra, Cox8a, Fads1, Pyroxd2, Got1, Fbxl15, Dennd10, Atp5f1c, Kin, Lrrc26, Set, Atp5mc3, ENSMUSG00000089015, Tmx2, Gm28635, Itpka, Gm25857, Nop56, Snord110, Gpcpd1, Gm26165,
Gm11688, Nceh1, Mynn, Mef2d, Cdc42se1, Mllt11, ENSMUSG00000097299, ENSMUSG00000097539, ENSMUSG00000087610, Chd1l, Gm43075, Ddx20, Prmt6, Cyp2u1, ENSMUSG00000097761, Tesk1, Tomm5, Tmeff1, Tmem268, Pgm1, Ppcs, Zmynd12, Pabpc4, Ak2, Rpa2,
Micos10, Fam193a, Spp1, Gm42793, Wsb2, Pcolce, Gm26008, ENSMUSG00000102373, Ppm1k, Efcc1, Gm44210, Gm43912, Clec2d, Mansc1, Ldhb, Rdh13, Gm45069, Gm23099, Zfp428, Zfp526, Dedd2, Cyp2s1, Gm46015, Zfp568, Nfkbid,
Gm44662, Sema4b, Tlnrd1, Dennd2b, 1600010M07Rik, Sh2b1, Aldoa, Tlcd3b, ENSMUSG00000064429, Plekha1, ENSMUSG00000086108, Oat, Edrf1, Sirt3, Psmd13, Nap1l4, Nadsyn1, Dhcr7, Pex11g, Adam9, Tm2d2, Gm45251, Kxd1, Fkbp8, Gadd45gip1,
Dhps, Cmtm4, Exoc3l, Rpl10-ps2, Slc36a4, Mrpl4, D630033O11Rik, A030010E16Rik, Atp5mg, ENSMUSG00000111082, Sdhd, Timm8b, Islr2, Rbpms2, Ppib, Ciao2a, Nedd4, Snhg5, Dipk2a, U2surp, Gm28424, ENSMUSG00000102097, Cep70, Wdr82, Plcd1,
Csrnp1, ENSMUSG00000111639, Xirp1, Trak1, Ftsj1, Cdk16, Rap2c, Magt1, Tmem164, Adhfe1, ENSMUSG00000102766, Lmbrd1, Fam168b, Plekhb2, Kansl3, Cnnm4, Cox5b, Npas2, Nabp1, Coq10b, ENSMUSG00000103030, Clk1, Cflar, Gm20342, ENSMUSG00000077884,
Eef1b2, Ndufs1, ENSMUSG00000098850, Bard1, Igfbp2, Tns1, Gm28942, Dner, Mir5126, Relch, Pign, Celrr, Slc35f5, Ccnt2, 2900009J06Rik, Gm38067, F730311O21Rik, Kif21b, Gm15850, A830008E24Rik, BC034090, Tor1aip1, Tor1aip2, Mir1927, Gm26685,
Gpr161, Tada1, Mgst3, Rxrg, ENSMUSG00000103983, Dedd, Igsf8, Psen2, ENSMUSG00000103722, Spata17, Gpatch2, Esrrg, Gm37929, Gm38245, A130010J15Rik, Mtrf1l, Cited2, Nhsl1, Hbs1l, Sgk1, Cenpw, ENSMUSG00000111877, ENSMUSG00000111665, Ccdc162, ENSMUSG00000111171,
Gm29245, Pdss2, Qrsl1, Rtn4ip1, Tbc1d32, Tet1, Gm33035, Rhobtb1, Chchd10, Dip2a, Tspear, Gamt, Pcsk4, Reep6, Klf16, Nfic, Sycp3, Mir1931, Ntn4, Ntrn4it1, Gm48882, Atp2b1, LOC118567817, ENSMUSG00000112822, Cand1,
R3hdm2, Naca, Snord59a, Apon, ENSMUSG00000088250, Sec14l4, Uqcr10, Rasl10a, Ogdh, Aftph, ENSMUSG00000088010, Ahsa2, 1700030C12Rik, Gm47279, Gm12065, Pttg1, Or2y10, Canx, Zfp354a, Gm12207, Hspa4, Slc22a5, ENSMUSG00000086933, Gm12249, Larp1,
Pld6, Shmt1, Akap10, Usp43, ENSMUSG00000055134, Ntn1, ENSMUSG00000084522, Kcnab3os, Sox15, Ggt6, Gm24143, Cluh, Mir132, Mir212, Mir22, Dbil5, Gemin4, ENSMUSG00000082550, Fam222b, ENSMUSG00000064540, Snord4a, Slc13a2, Lyrm9, Gm25867, Rab11fip4os2,
Myo1d, Lig3, Gm11423, Hnf1b, Mrm1, Msi2, C030037D09Rik, Cox11, Stxbp4, Atp5mc1, ENSMUSG00000078706, Spmap1, Lasp1, Rpl19, Cavin1, Psmc3ip, ENSMUSG00000086347, Tmem106a, Dusp3, Cfap97d1, ENSMUSG00000087339, Hdac5, Mir8101, Nmt1, Gm23645,
Polg2, 1810010H24Rik, Gm11712, ENSMUSG00000099630, Wipi1, Sox9, ENSMUSG00000075437, Mtnap1, Vcf1, Cpsf4l, Cdc42ep4, Mir3968, Slc16a5, ENSMUSG00000085651, Rpl36-ps1, Sphk1, Septin9, Tmc8, Afmid, Tk1, 0610009L18Rik, Actg1, Pcyt2, Foxk2, Dnmt3a,
Gm47391, Rdh14, ENSMUSG00000103287, Ankmy2, Gm47012, Hectd1, Dtd2, Cfl2, ENSMUSG00000113209, Mipol1, Trappc6b, Srsf5, ENSMUSG00000112880, ENSMUSG00000113303, Numb, Gm40893, Gm47042, ENSMUSG00000113830, Rnu7-ps1, 2810429I04Rik, Gm35413, C230035I16Rik, H1f2, H1f1, Gmnn,
Mrs2, Sox4, Eci2, Ssr1, ENSMUSG00000114638, ENSMUSG00000114491, Gm47061, Gm47805, Fam120a, Susd3, Spin1, Arl10, Eif4e1b, Gm16249, Smad5, ENSMUSG00000098328, ENSMUSG00000098614, ENSMUSG00000098732, Gkap1, Tut7, ENSMUSG00000114354, Dapk1, Gm48795, Ercc6l2, Ramacl,
Zfp457, D730050B12Rik, Exoc3, 9330111N05Rik, Gm4211, Gm55122, Atg10, Pde8b, Gm48049, Fcho2, Ptcd2, Mrps27, Cd180, Mast4, AI197445, Plk2, Snx18, ENSMUSG00000114937, Vcl, Comtd1, A430057M04Rik, 4933413J09Rik, Tasor, Stimate, Ercc6,
Mapk8, Ero1a, ENSMUSG00000115209, Ccnb1ip1, Gm49130, Ngdn, Dcaf11, ENSMUSG00000053588, Psme1, Pspc1, Zmym2, Fgf9, Sorbs3, Gm49417, Fhip2b, Xpo7, Lrch1, Vwa8, Gm49031, Lifr, C1qtnf3, Gm48996, Otulin, Osr2, Oxr1,
Sybu, ENSMUSG00000095792, Rnf139, Gm49356, Ccn4, Adgrb1, ENSMUSG00000093340, Gm17189, ENSMUSG00000101132, Gm37042, Plec, Oplah, Zfp7, Gm49527, Commd5, Gm49490, Dmc1, ENSMUSG00000116125, Atf4, Tnrc6b, Tef, Aco2, Phf5a, ENSMUSG00000098745, ENSMUSG00000115931,
ENSMUSG00000116338, Gm49539, Ppara, Cerk, ENSMUSG00000086424, Gm49173, Ddx23, Racgap1, ENSMUSG00000116250, Dip2b, Atf1, Letmd1, ENSMUSG00000097827, Dazap2, Slc4a8, Mgrn1, Tmem191, Aifm3, Gm49683, Map3k13, Gm49607, Tra2b, Etv5, Gm15651, Rfc4,
ENSMUSG00000116733, St6gal1, BC106179, Plaat1, Bdh1, Gm15743, Wdr53, Fbxo45, Pcyt1a, Lmln, Zfp148, 1700007L15Rik, Itgb5, Umps, Fam162a, Mix23, Ndufb4, Lrrc58, Gsk3b, Tmem39a, Zfp654, Gabpa, Sod1, Paxbp1, Bace2,
Synj2, Gm5165, Lix1, Zfp946, ENSMUSG00000117154, Zscan10, Tedc2, Hagh, Fahd1, Antkmt, Mcrip2, Pigq, Pgap6, ENSMUSG00000118107, Slc26a8, Mapk14, Gm26885, Umodl1, Akap8, Hsp90ab1, 1600014C23Rik, F630040K05Rik, Tjap1, Pex39, Plcl2,
ENSMUSG00000117111, Yju2, Plin5, Ticam1, Ndufv2, Akain1, ENSMUSG00000096988, Gm41609, ENSMUSG00000088453, Arhgef33, Gm10190, Zfp36l2, Six2, Epas1, 1700116H05Rik, Abhd3, 4930563E18Rik, Rbbp8, Gm50069, Gprasp3, Taf4b, Rnf125, Rmp24, Mocos, Gm16558,
Hspa9, Pura, Ndufa2, Ik, Ndfip1, Mcc, Cep120, Lmnb1, ENSMUSG00000086607, Gm6978, Mppe1, Impa2, Mims1, Rnmt, Tcf4, A330094K24Rik, Haus1, Cpt1a, Chka, Aldh3b1, Pcx, Rbm4, Actn3, Znrd2, Gm50387,
Malat1, Gm52998, Atg2a, Fkbp2, 2410080I02Rik, A930007I19Rik, Cpeb3, Slc35g1, Plce1, Pdlim1, Pgam1, Zfyve27, Entpd7, Dnmbp, Fbxw4, Ablim1, Shtn1, Phyh, Upf2, ENSMUSG00000075534, Rbm17, Il15ra, Msrb2, Etl4, Acbd5,
Dph7, Tprn, Gm22879, Gm24134, ENSMUSG00000078061, Crat, Ptpa, 1700001O22Rik, Fubp3, Uck1, Swi5, Slc25a25, St6galnac4, ENSMUSG00000085742, Zbtb43, Hspa5, Rabepk, Gm13446, Ttll11, Mrrf, Rbm18, ENSMUSG00000081496, Strbp, Gpd2, Fastkd1,
Pdk1, Med19, Timm10, Slc43a1, Mtch2, Slc39a13, Acp2, ENSMUSG00000086206, Pacsin3, Prdm11, Accsl, Commd9, Caprin1, A930018P22Rik, Nop10, Emc4, Zfp770, ENSMUSG00000085222, Oip5os1, Stard9, Snord3b-ps2, Sord, Trpm7, Gm29010, Tmem87b,
ENSMUSG00000103532, Mrps26, 4930473A02Rik, Dnaaf9, Adissp, Dstn, Naa20, Gm14114, Cbfa2t2, ENSMUSG00000109877, Uqcc1, Rbm39, Gm14225, Ndrg3, Src, 1700060C20Rik, Gm25129, Ralgapb, Lpin3, Gm16751, Pcif1, Kcnb1, 1110018N20Rik, B4galt5, Mtg2,
Osbpl2, Tpd52l2, Pex2, Eif5a2, 1700112D23Rik, ENSMUSG00000065361, ENSMUSG00000102505, Ndufb5, Mrpl47, Mccc1, Mccc1os, Trpc3, Noct, Gm38357, Tsc22d2, Nmd3, Pdcd10, 4921511C10Rik, Etfdh, 4930579G24Rik, Tmem131l, Ttc24, Gm38392, Smg5, Pmf1,
Arhgef2, Muc1, Ube2q1, 4632404H12Rik, Slc39a1, Ints3, Npr1, Cgn, Pi4kb, Gabpb2, Gm16740, Ctsk, Rprd2, Acp6, Magi3, Gstm7, Ampd2, Gm12500, Sypl2, ENSMUSG00000105961, Gm43438, Gm37859, ENSMUSG00000106125, A530020G20Rik, Gm43157,
Gm43072, Manba, ENSMUSG00000080330, Eif4e, Mir1956, Pigk, Zranb2, ENSMUSG00000105834, Ca8, Ndufaf6, Runx1t1, Necab1, Fbxl4, Rragd, Smim8, Ndufb6, Aptx, Ccdc107, Rmrp, Gm26424, Epb41l4b, ENSMUSG00000085654, Dnajc25, Slc31a2, Nfib,
Dennd4c, Gm24468, Mier1, Prkaa2, Ttc22, Scp2, Cc2d1b, Gm12743, Ttc39a, Ttc39aos1, Rnf11, Cmpk1, Gm24045, Dmbx1, Faah, ENSMUSG00000028700, ENSMUSG00000086417, Heyl, ENSMUSG00000054304, Mycbp, Dnali1, Snip1, 2610028E06Rik, Gm25323, Thrap3,
Gjb3, Srsf4, Epb41, Fgr, Kdf1, Gm29942, Crybg2, Gm15979, ENSMUSG00000088179, E2f2, Tcea3, ENSMUSG00000066178, C1qa, Usp48, Rap1gap, Rap1gapos, Camk2n1, Gm16287, ENSMUSG00000083404, ENSMUSG00000097620, Tmem82, Gm13062, ENSMUSG00000073716, Prkcz, Nadk,
Ccnl2, Steap2, Gm18038, Fastk, Gm26608, Depdc5, Hgfac, Gm42983, Gm43705, ENSMUSG00000093780, Fam114a1, Mir574, Rfc1, ENSMUSG00000107125, Mthfd2l, Cnot6l, Vamp9, Wdfy3, ENSMUSG00000106492, Hnf1a, ENSMUSG00000086054, Coq5, Cox6a1, ENSMUSG00000107288, 4930401G09Rik,
Gm13832, Gm9754, Sdsl, Drc10, Tpcn1, Tmem116, Pptc7, P2rx4, Camkk2, Gm43684, ENSMUSG00000104830, Vps33a, Kmt5a, Scarb1, Fzd10os, Fzd10, Nipsnap2, Phkg1, Gusb, Kctd7, Gtf2ird1, Cldn3, ENSMUSG00000094372, Muc3a, Gm43012,
ENSMUSG00000029720, Fbxo24, Lrch4, Sun1, Gm43338, Gna12, Wipi2, ENSMUSG00000090981, Aimp2, ENSMUSG00000079109, Bhlha15, Atp5mf, Zfp655, Gm42883, Gm24105, ENSMUSG00000105790, Asns, Tmem106b, Mdfic, Lrrc4, Calu, Stra8, Mkrn1, Gm10244, Repin1,
Gm44965, ENSMUSG00000108145, ENSMUSG00000085412, Gm45053, Nat8f4, A430078I02Rik, Gm28719, Klf15, Hdac11, Brpf1, Gm43935, Jagn1, Atp2b2, Tsen2, Pex5, C1ra, Mir200c, Mir141, Gm15884, Gm29008, Cdca3, Usp5, Ptms, Mir3098, Cd9,
Prmt8, Foxm1, ENSMUSG00000107694, Etfrf1, Dnai7, Sinhcaf, ENSMUSG00000085355, Ttyh1, Tnnt1, Gm24537, Isoc2b, Gm44983, Zfp865, Zfp28, Zfp606, Zfp324, Crxos, Ppp5c, Bcl3, Zfp93, Irgq, Gm53033, 4732471J01Rik, ENSMUSG00000087371, 2310022A10Rik,
Eid2b, Gm44632, Zfp74, Capns1, Nphs1os, Gm45091, ENSMUSG00000046372, Zfp939, Gm44707, Klk1b24, Klk1, Izumo2, Zfp473, Irf3, Bcl2l12, Slc6a16, Gtf2h1, LOC102637012, Gm44969, Ube3a, Chaserr, Gm26633, Anpep, Blm, Nmb,
Whamm, Homer2, Btbd1, Tm6sf1, Stard5, Gm16638, Gm45838, Me3, ENSMUSG00000092071, Gm45222, Pcf11, ENSMUSG00000054061, Capn5, Atg16l2, Stard10, Folr1, Pgap2, ENSMUSG00000086414, Mrpl17, Tmem41b, ENSMUSG00000089306, Rnf141, 4930543E12Rik, Rras2, Plekha7,
Smg1, 4930583K01Rik, Tmc7, Gde1, Eef2k, Arhgap17, Eif3c, Gm25579, Mapk3, Itgal, Fbrs, Srcap, Bag3, Btbd16, ENSMUSG00000050189, Chst15, Fam53b, Inpp5a, Fuom, Ptdss2, Tpcn2, Lrrc8e, Gm7461, Gm6410, Mcf2l,
1700029H14Rik, Rnf170, Hook3, Gm45692, 2310008N11Rik, ENSMUSG00000109674, Gm45817, Dctn6, Cyp4v3, Stox2, Spcs3, Zfp781a, Uba52, Abhd8, Jak3, ENSMUSG00000110429, Nanos3, Gm50464, Nfix, Rnaseh2a, Siah1a, ENSMUSG00000074178, ENSMUSG00000093005, Ciapin1, Coq9,
ENSMUSG00000110661, Got2, Gm45725, Tppp3, Zdhhc1, Lcat, Ist1, Aars1, Tmem231, Gm22827, ENSMUSG00000110494, Mlycd, Crispld2, Cox4i1, Emc8, Gm27021, Gm17786, Zcchc14, Gm27030, Mir7079, Tubb3, Msantd4, Zfp266, Eif3g, Mir7081,
Icam1, Icam4, Keap1, Atg4d, Acp5, Gm35835, Tbcel, Tlcd5, Rpl26-ps6, Gm47542, Gm48604, Bcl9l, Gm47205, Mpzl2, Sidt2, A830035O19Rik, 2010007H06Rik, Pou2af3, Fdx1, Sin3a, Prmt2ip, Pkm, Hacd3, Snx1, Fbxl22,
Vps13c, Polr2m, Gm20509, Khdc3, Wdr72, Bckdhb, Gm36278, Gm37374, 9430037G07Rik, 9330159M07Rik, Gm26611, ENSMUSG00000097777, Ky, Aste1, Nek11, Manf, ENSMUSG00000090207, Impdh2, Pfkfb4, Gm38004, Cdc25a, Gm23377, Setd2, Nradd, Als2cl,
Tmie, 4930520O04Rik, Gm33460, Mir26a-1, Gm47064, Ss18l2, Gm26797, Gm47148, Zdhhc3, Cdcp1, Sacm1l, Timp1, Slc25a5, Rhox11, Snord61, Rbmx, Dusp9, F8, Fundc2, Gk, Fam90a1b, Apoo, Med12, Nono, ENSMUSG00000081748,
Cstf2, Phf8, Gm37144, Gm39590, Sgk3, Snhg6, A830018L16Rik, Slco5a1, Prdm14, Trpa1, 4930444P10Rik, Ube2w, Gm38342, Tmem70, Ly96, Gsta3, Sdhaf4, ENSMUSG00000102495, Gm37905, Zfp451, Ptpn18, Arhgef4, Smim39, Gm38049, ENSMUSG00000077939,
ENSMUSG00000095944, Inpp4a, Gm37821, Rnf149, ENSMUSG00000100178, ENSMUSG00000041878, Tgfbrap1, Fhl2, Gm18303, Tmeff2, Cavin2, Gm17767, Gm31812, Akap19, ENSMUSG00000100202, Nop58, Gm26293, Fam117b, Gm37531, ENSMUSG00000094290, ENSMUSG00000100437, Cryge, Cryga, Gm8885, Gm4319,
Mir1928, Gm37733, Zfp142, Bcs1l, Speg, Obsl1, Epha4, Gm28386, Farsb, Gm29187, Ap1s3, ENSMUSG00000100744, Htr2b, Armc9, ENSMUSG00000087538, B3gnt7, Gm28626, ENSMUSG00000091806, ENSMUSG00000073627, Gm29055, Akp-ps1, Gigyf2, Inpp5d, ENSMUSG00000103996, Ugt1a5,
Glrp1, ENSMUSG00000088371, Agap1, ENSMUSG00000101997, Lrrfip1, Gm37600, Hdac4, Thap4, Dtymk, Gin1, Ppip5k2, Cdh20, Bcl2, Vps4b, ENSMUSG00000097648, Rnu4atac, ENSMUSG00000107722, Tfcp2l1, Gm28882, Gm29454, Steap3, Ccdc93, Gm38301, Gm25384, Gm29597,
Gm37084, Mapkapk2, Dyrk3, Elk4, Cdk18, Gm29629, ENSMUSG00000101549, Gm15849, Tmem81, Lrrn2, Gm29257, Plekha6, Gm28040, Golt1a, Kiss1, Sox13, Optc, Mybph, Adora1, Gm25612, Syt2, Gpr37l1, Gm26642, Lmod1, Ipo9,
Ddx59, 9230116N13Rik, ENSMUSG00000097113, Gm24086, Rnu7-ps3, Gm37101, Dennd1b, Gm37045, Gm37423, Pla2g4a, Hmcn1, Rnf2, Npl, Gm29529, Rnasel, C230024C17Rik, Gm38043, 4930523C07Rik, ENSMUSG00000104111, Gm6177, Gm37634, Tex50, Prdx6, Prrc2c, Fmo1,
Gm32569, Gm38190, Gm37860, ENSMUSG00000102363, Rgs5, Cfap126, Mpz, Cd244a, ENSMUSG00000104351, Rgs7, Fh1, Gm15423, Catspere1, Catspere2, Hnrnpu, Cdc42bpa, Coq8a, Gm31728, Itpkb, ENSMUSG00000055676, Parp1, Nvl, Cnih4, Dnah14, Gm37018,
Enah, Trp53bp2, ENSMUSG00000073482, Gm8197, Capn8, Disp1, 4930488B22Rik, D1Pas1, Gm37912, Gm23153, ENSMUSG00000106474, ENSMUSG00000102246, A730013G03Rik, ENSMUSG00000089158, Gm37691, Gm38022, Ulbp3, Plekhg1, Rmnd1, Dcph1, Gm21321, Ulbp1, Ginm1, B430219N15Rik, Gm26674,
Samd5, Phactr2, Aig1, Arfgef3, Gm32926, Ifngr1, Bclaf1, ENSMUSG00000069713, ENSMUSG00000111227, Gm33728, Gm5420, Lama2, Clvs2, Gm15939, Gm26564, Gm31562, Traf3ip2, Gm16364, Gm8055, Slc60a2a, Slc16a10, Rpf2, Amd1, BC048559, ENSMUSG00000111368,
Mtres1, Crybg1, Gm4795, Prep, Nus1, Gm36595, P4ha1, Gm17148, Sgpl1, Rpl27a-ps1, Gm48086, Aifm2, Tacr2, Hk1, Hk1os, Srgn, Ccar1, Hnrnph3, Pbld2, Gm16143, Pbld1, Mypn, Ctnna3, Gm49454, Cdk1,
Fam13c, Gm48021, Adora2a, Derl3, Smarcb1, ENSMUSG00000082234, Zfp280b, LOC139637955, Gm35721, Pofut2, Gm10941, Pttg1ip, Lrrc3, Gatd3a, Cstb, Mir6410, Pdxk, Hacl2, Tektl1, Slc1a6, Bsg, Gm25794, Hcn2, Kiss1r, R3hdm4,
Grin3b, ENSMUSG00000095615, Sbno2, Midn, Fam174c, Efna2, Ndufs7, Mir6911, 2310011J03Rik, Gm47793, Tcf3, Onecut3, Mknk2, Amh, Sppl2b, Lsm7, Diras1, Gm16099, ENSMUSG00000085779, Matk, Apba3, Mrpl54, Tbxa2r, Fzr1, Dohh,
Smim44, ENSMUSG00000111985, AU041133, Chst11, Nuak1, Gm47962, Polr3b, Ric8b, Fhl4, Tmem263, Fbxo7, ENSMUSG00000097692, Timp3, Gm16271, Gm26357, Dram1, Chpt1, Gm29807, ENSMUSG00000065005, Gm48144, Gm25884, Nedd1, Ndufa12, Gm49167, Cradd,
2310039L15Rik, Gm47725, Csrp2, ENSMUSG00000112246, Gm15914, Tbc1d15, Gm8942, 1700030O20Rik, 4930579P08Rik, Lrrc10, Yeats4, Gm48772, ENSMUSG00000104443, ENSMUSG00000093030, ENSMUSG00000111926, Gm35696, Rxylt1, Usp15, ENSMUSG00000099088, Gm47972, Eef1akmt3, B4galnt1, ENSMUSG00000098057, Arhgap9, Inhbe,
Inhbc, Hsd17b6, Gm4556, Il23a, Coq10a, Mir6914, Rnf41, Gm47540, Rps26, Rpsa-ps2, Cd63, Sfi1, ENSMUSG00000082658, Inpp5j, Selenom, ENSMUSG00000084310, Mtfp1, ENSMUSG00000083838, Castor1, Gm11956, Osm, Gm11960, Cabp7, Gm25142, Urgcp,
Ube2d-ps, Dbnl, Pgam2, Aebp1, Camk2b, Npc1l1, Gm11992, Sun3, Upp1, Fignl1, ENSMUSG00000084055, Egfr, Gm12017, Lgalsl, Ugp2, ENSMUSG00000077621, Gm24917, Cct4, ENSMUSG00000085665, Dema1, Gm12713, Vrk2, ENSMUSG00000068314, Gm23109, Ccdc88a,
ENSMUSG00000083655, Asb3, Gpr75, Cpeb4, Sh3pxd2b, ENSMUSG00000082309, Lncucc1, Pank3, Gabrb2, Ccnjl, Sox30, Adam19, ENSMUSG00000081078, Gm12180, Mapk9, Tbc1d9b, Rufy1, Zfp879, Zfp454, Prop1, Clk4, Msantd5l, Hnrnpab, Nhp2, Xtbd1,
Gm12204, Aff4, Mir7671, Slc22a21, Lyrm7os, ENSMUSG00000088231, Hint1, Anxa6, Slc36a3os, Slc36a1os, Atox1, 4933424L21Rik, Faxdc2, Gm12246, Igtp, Zfp672, ENSMUSG00000087347, Btnl10, H2bc27, Guk1, Arf1, Gm12714, ENSMUSG00000083412, ENSMUSG00000096745, ENSMUSG00000084273,
Gm23341, Tmem11, Rps13-ps5, Slc47a1, ENSMUSG00000072847, 2410006H16Rik, ENSMUSG00000085170, ENSMUSG00000084020, ENSMUSG00000086674, ENSMUSG00000086677, ENSMUSG00000084567, Ndel1, Gm12306, ENSMUSG00000088787, Vamp2, 9130213A22Rik, Shbg, Fxr2, Gm12309, ENSMUSG00000083485, Tnfsf13os, Spem2, Plscr3, Tnk1, 2810408A11Rik,
Neurl4, Eif5a, Ybx2, Pld2, ENSMUSG00000072768, Gm12316, Pfn1, Zfp3, Rabep1, Camkk1, Tax1bp3, Gm12332, Pafah1b1, Dph1, ENSMUSG00000106179, Rilp, Gm12341, Gosr1, ENSMUSG00000081451, ENSMUSG00000081924, Proca1, Suz12, Adap2os, Rhot1, ENSMUSG00000064856,
ENSMUSG00000081342, Tada2a, Dhrs11, 4930502E09Rik, Myo19, ENSMUSG00000080791, ENSMUSG00000069785, Dhx40, Gm22387, ENSMUSG00000098641, ENSMUSG00000104896, Dynll2, Mrps23, Gm15893, Akap1, 4930556N13Rik, Elobl, 2210409E12Rik, Gm22534, Spag9, Sgca, Phb1, Abi3, Gngt2, Ttll6,
Hoxb4, Mir10a, ENSMUSG00000085307, Osbpl7, Gm11574, Mir7235, Tbkbp1, Gm11594, Socs7, Mir8102, Cwc25, ENSMUSG00000084168, ENSMUSG00000093013, ENSMUSG00000098992, Gm11632, Pgap3, Gm25106, Psmd3, Thra, Nr1d1, Cdc6, Rara, Tns4, Krt222, ENSMUSG00000086688,
Gm12348, Acly, Cnp, Zfp385c, Kcnh4, Ghdc, Hsd17b1, Vps25, ENSMUSG00000076227, ENSMUSG00000082478, Mir6929, ENSMUSG00000065944, Mpp3, Atxn7l3, Mir6930, Grn, Fam171a2, Ccdc43, Gm22743, ENSMUSG00000105413, Cyb561, Gm9910, Gm11714, Gm11649, ENSMUSG00000080530,
Kcnj2, Slc39a11, Gm11691, Ttyh2, Cd300c, Grin2c, Atp5pd, Tmem94, Myo15b, Erln, H3f3b, Mrpl38, Rps11-ps2, Snord1a, Jmjd6, Mettl23, Srsf2, Gm11745, Cyth1, Rnf213, Mrpl12, Aspscr1, Hmga1b, Gm11792, Ogfod3,
Mir7236, Fn3k, Qtgal, Adcy3, Ncoa1, Wdcp, Gm48532, ENSMUSG00000111889, 5033421B08Rik, Pum2, ENSMUSG00000042976, Laptm4a, Kcns3, 9530020I12Rik, Gm40271, Gm35725, ENSMUSG00000113930, Gm48607, Kcnf1, Atp6v1c2, Gm48315, Gm49929, ENSMUSG00000069755, 3110053B16Rik, Adam17,
Gm49586, Gm32443, Lamb1, Dld, Gm47948, Lrrc72, Crppa, ENSMUSG00000091007, ENSMUSG00000113343, Ifrd1, Gm7008, Mir1938, Gm47375, Pnpla8, Stxbp6, G2e3, Gm47431, Gm47552, Sptssa, Prorp, Psma6, ENSMUSG00000112348, Brms1l, Nkx2-9, Fbxo33,
Gm46355, Actr10, Timm9, 2700049A03Rik, 4930404H11Rik, Jkamp, Dhrs7l, Gm26709, Six1, ENSMUSG00000088356, Sptb, Gm35041, Galnt16, ENSMUSG00000097801, ENSMUSG00000112606, ENSMUSG00000044062, Plekhd1, Sipa1l1, Dcaf4, Gm29361, Riox1, Gm26571, Ptgr2, Mlh3, Gm47820,
Jdp2, Gm47863, ENSMUSG00000113249, Batf, Ahsa1, Vipas39, ENSMUSG00000106561, Gm6190, Gm25486, Zc3h14, Gm48063, Ttc8, 3300002A11Rik, 1700064M15Rik, Kcnk13, Psmc1, Rps6ka5, Gpr68, Gm36756, D130020L05Rik, Chga, Gm45777, Ifi27, Serpina3i, Clmn,
Gm47648, Tunar, Gm48807, Vrk1, Gm47646, Evl, ENSMUSG00000094952, ENSMUSG00000095147, Mir377, Mir496a, Gm34785, ENSMUSG00000113512, Dync1h1, Gm35558, ENSMUSG00000098618, Ankrd9, Tnfaip2, Ckb, Atp5mj, Mir203, Akt1, Crip2, ENSMUSG00000102773, ENSMUSG00000094787, Esyt2,
Rapgef5, ENSMUSG00000113546, Gm9973, Klf6, ENSMUSG00000113241, Gm9742, Gtpbp4, Gm28155, Gm8784, Gm47826, Gm48445, Gm48455, B3galnt2, Gm47884, Gm18856, Tbce, Gm48017, ENSMUSG00000089624, Mplkip, Sugct, Gm26172, Amph, Stard3nl, Gm42683, ENSMUSG00000050243,
H3c10, H2ac15, H2bc15, ENSMUSG00000105580, H2bc22, H2ac22, ENSMUSG00000106281, Mir1983, ENSMUSG00000105839, Gm11290, Gm11314, H2bc8, H2ac8, ENSMUSG00000104771, H2bc7, H2ac7, ENSMUSG00000105924, H2bc6, ENSMUSG00000080741, ENSMUSG00000104997, H2bc4, H2ac6, H2bc3, H2ac5-ps, ENSMUSG00000106595,
H4c2, ENSMUSG00000075029, H4c1, H2bc1, H2ac1, ENSMUSG00000105874, ENSMUSG00000087276, Serpinb1c, Bphl, Gm40909, Gm8245, Gm48706, ENSMUSG00000114746, ENSMUSG00000100760, Gm29458, Gm47734, Gm49350, Gm46411, Gm47994, Gm48570, ENSMUSG00000085759, Adtrp, Nup153, 4930471G24Rik, Mirlet7a-1,
ENSMUSG00000093232, Mirlet7f-1, Ninj1, Card19, Fbxw17, Gadd45g, Gm43262, Msx2, Hrh2, Rnf44, Tspan17, Zfp346, Tmed9, Hnrnpa0, ENSMUSG00000097399, ENSMUSG00000077428, ENSMUSG00000114623, ENSMUSG00000114787, Gm35333, ENSMUSG00000080666, ENSMUSG00000113504, Gm48228, Platr25, ENSMUSG00000113637, Gm47603,
Gm47585, Mir27b, Mir23b, Mir24-1, Gm53045, Gm7712, Rsl1, Zfp456, Gm28041, Slc12a7, Tppp, Gm15912, Pdcd6, Gm5626, Gm47469, ENSMUSG00000074800, Mir682, Ell2, ENSMUSG00000114125, Mef2c, LOC118568041, Tmem167, Xrcc4, Msh3, Dhfr,
Ankrd34b, Gm47075, Gm47216, Lhfpl2, Scamp1, Aggf1, Fam169a, Hexb, Tmem171, Tnpo1, Gtf2h2, Marveld2, ENSMUSG00000085340, Nln, Sgtb, ENSMUSG00000042590, Gm48457, Dimt1, Kif2a, Gm30747, ENSMUSG00000114361, Ankrd55, Cspg4b, ENSMUSG00000093072, Itga2,
Hmgcs1, Nim1k, ENSMUSG00000114369, ENSMUSG00000091563, Fam107a, ENSMUSG00000114532, Cfap20dc, 4930455B14Rik, ENSMUSG00000114390, Ngly1, Oxsm, Saysd1, ENSMUSG00000084942, Anxa7, Ndst2, Camk2g, Gm30108, Plau, ENSMUSG00000114875, Vdac2, Kcnma1, 4930519K11Rik, Gm49098, Rps24, Ppif,
Dennd6a, Dcp1a, Prkcd, Dnah1, Gm49217, Ogdhl, 1700024G13Rik, Mir346, Sftpd, Gm49080, Gm49081, ENSMUSG00000115056, Gm15217, Gm15221, Cgrrf1, ENSMUSG00000061510, Samd4, ENSMUSG00000115410, Fbxo34, Ktn1, ENSMUSG00000115376, ENSMUSG00000095299, Gm48909, ENSMUSG00000078125, Ttc5,
Rnase11, Rnase4, Ang, Ear-ps5, Tmem253, Gm49258, Trav6-3, Trav18, Traj40, Traj7, Traj6, Oxa1l, Slc7a7, Ppp1r3e, Pabpn1, Gm31251, Ipo4, Tm9sf1, Parp4, Cpap, Zmym5, 2410022M11Rik, Gm8971, Eef1akmt1, 1700039M10Rik,
C1qtnf9, Sacs, Rnaseh2b, Wdfy2, Mir8098, Defb42, Defb30, Neil2, Extl3, Zfp395, Gm48449, Scara5, Esco2, Trim35, 1700001G11Rik, ENSMUSG00000114621, Nefl, Polr3d, Mir320, Phyhip, Gm4606, Gm15629, Gm49011, Uchl3, ENSMUSG00000115247,
Gm23437, Dct, Slc15a1, ENSMUSG00000090674, Gm9399, Selenop, ENSMUSG00000087221, ENSMUSG00000115093, Gm7666, Gm2245, Rictor, ENSMUSG00000089966, Slc1a3, Dnajc21, Gm49277, ENSMUSG00000097452, Retreg1, Ank, Gm49284, Cox6c, Gm49246, Gm10384, Gm34529, Gm16137, Azin1,
2310043O21Rik, Rims2, ENSMUSG00000057262, Enpp2, Mtbp, Mrpl13, ENSMUSG00000047807, Atad2, Gm23475, Gm22488, ENSMUSG00000101167, Asap1, Efr3a, Gm17140, Khdrbs3, Chrac1, Gm7908, Gm22106, Them6, Ly6k, Gm9568, Smpd5, Mroh1, Cpsf1, Lrrc24,
1700025B11Rik, Txn2, Rac2, Gm7318, ENSMUSG00000097085, Gga1, Gm49471, Eif3l, Gm49520, Nptxr, Gm59337, Cbx7, Pdgfb, Snord83b, Gm8375, Rps19bp1, Grap2, Sack1f, A430088P11Rik, ENSMUSG00000058357, ENSMUSG00000069439, Csdc2, Snu13, Ccdc134, Ndufa6,
Cyp2d32-ps, Cyp2d33-ps, Poldip3, Pacsin2, Ttll1, Ttll12, Sult4a1, ENSMUSG00000116072, ENSMUSG00000116041, Samm50, Gm4825, Gtse1, Trabd, 1810021B22Rik, Selenoo, Miox, Shank3, Kif21a, ENSMUSG00000109770, Gm17546, ENSMUSG00000089233, Or10ad1, Gm44579, Snora2b, Cacnb3,
Rhebl1, Tuba1a, Gm49450, 4930578M01Rik, Gm8973, ENSMUSG00000087991, Gm25999, Gm49458, Gm49478, Gm49483, Nckap5l, Gm49484, Aqp5, Gm16537, Larp4, Gm5475, Cela1, Galnt6, I730030J21Rik, Acvrl1, Krt7, Gm671, Krt87, Krt79, Myg1,
Map3k12, Tarbp2, Hoxc10, Nfe2, Zfp385a, Zfp174, Trap1, Coro7, Hmox2, Cdip1, Nudt16l1, Gm16861, Septin12, Sec14l5, Gm49448, Rpl39l, Gm49455, Tvp23a, Ciita, ENSMUSG00000087384, Gm10343, Rmi2, Gm49960, ENSMUSG00000080790, Mrtfb,
Rrn3, Fam246a, Dgcr6, 4933432I09Rik, ENSMUSG00000116772, Zdhhc8, ENSMUSG00000087556, Hira, Mrpl40, Abcc5, Ece2, Eif4g1, Thpo, Gm9536, Crygs, Gm6630, Gm46545, Gm24440, Xxylt1, Meltf, Ncbp2, Ncbp2as2, Gm26419, Nrros, Bex6,
ENSMUSG00000116957, Tnk2, Smbd1, ENSMUSG00000091997, Slc49a4, Hspbap1, Gm49605, Rabl3, Gtf2e1, Nr1i2, Gm17103, Drd3, Zdhhc23, Naa50, Atp6v1a, Btla, Cip2a, Dzip3, Rpl24, Gm28037, ENSMUSG00000102101, ENSMUSG00000076360, Cmss1, Htr1f, Gm25896,
Usp16, Krtap15-1, Tiam1, Gm49727, Gm15965, Gm49614, Mrps6, ENSMUSG00000116747, Smim34, 1810053B23Rik, ENSMUSG00000116947, Sim2, Gm49620, Dyrk1a, Gm15971, Ets2, Gm6599, Psmg1, ENSMUSG00000098733, B230307C23Rik, ENSMUSG00000097874, A630089N07Rik, Gm49798, ENSMUSG00000116941, 4930517M08Rik,
Tmem242, Fbl-ps2, Gm33086, Ccr6, Gm5491, Gm34684, Gm16168, Slc22a3, ENSMUSG00000064637, ENSMUSG00000085705, 4930474M22Rik, Psmb1, ENSMUSG00000116940, BC002059, ENSMUSG00000097379, Lnpep, Zfp53, ENSMUSG00000117049, Casp16, Hcfc1r1, Thoc6, Cldn9, Grep1, Flywch1, Gm16275,
ENSMUSG00000117488, Gm25092, ENSMUSG00000095266, Prss27, Pdpk1, Atp6v0c, Ccnf, Eci1, E4f1, Caskin1, Noxo1, Gfer, Msrb1, Meiob, Spsb3, Nubp2, Mapk8ip3, Ube2i, Sox8, Cerox1, Gng13, Wdr24, Rhbdl1, Luc7l, Gm50007,
Neurl1b, ENSMUSG00000094969, Gm53009, Gm50328, Grm4, Nudt3, Gm49741, ENSMUSG00000086485, Gm49803, Gm49802, Def6, Tulp1, Fkbp5, ENSMUSG00000097714, Srpk1, 1700030A11Rik, Pxt1, Gm16195, Srsf3, Gm16196, ENSMUSG00000117007, Cdkn1a, Ppil1, Gm50068, Gm36199,
ENSMUSG00000117575, Tmem217b, Mdga1, Gm50250, ENSMUSG00000118382, ENSMUSG00000118284, Tmprss3, Pde9a, Gm50102, ENSMUSG00000117818, Pknox1, U2af1, ENSMUSG00000097305, Ephx3, Cyp4f39, Zfp871, ENSMUSG00000091968, Cyp4f13, Zfp763, Zfp414, Marchf2, Angptl4, Kifc1, ENSMUSG00000092383, H2-DMa,
ENSMUSG00000083522, Mir6972, Slc44a4, Snord52, Gm20481, Vars1, Ly6g6e, Csnk2b, D17H6S53E, Gm20522, Bag6, Lst1, Mir6975, H2-Q3, Pou5f1, Mdc1, Ppp1r18, ENSMUSG00000087443, H2-T13, ENSMUSG00000092317, Zfp57, Gabbr1, Or11a4, H2-M3, Rcan2,
ENSMUSG00000070209, ENSMUSG00000117217, Gm9104, Aars2, Gm41584, Gm49805, Abcc10, Klc4, Ppp2r5d, Bicral, Prph2, Cimip3, Gm50461, Apobec2, Lrfn2, Sh3gl1, Chaf1a, Ubxn6, Safb, Rpl36, Clpp, Slc25a41, Gm17168, Crb3, ENSMUSG00000117100,
Fer, Ppp4r1, Gm49927, Arhgap28, Dlgap1, ENSMUSG00000097154, Ehd3, Gm9316, Gm31645, Ttc27, Cebpz, Ndufaf7, Cdc42ep3, Gm17315, Atl2, Cox7a2l, Haao, Gm19696, Ppm1b, C330024C12Rik, 0610012D04Rik, ENSMUSG00000117486, Gm50039, Foxn2, Ston1,
Gm49990, Gm20939, Gm50091, Odad2, LOC118568368, Ttc39c, Gm49970, Kctd1, 4921533I20Rik, ENSMUSG00000088549, Klhl14, 4930426D05Rik, Mir187, Wdr33, Gm50392, Gm6052, ENSMUSG00000096804, Gfra3, Prob1, Spata24, Gm50318, ENSMUSG00000091842, Ube2d2a, Gm50405, Cystm1,
Gm50199, Wdr55, ENSMUSG00000065145, Gm38225, Pcdha4b, Pcdha4, Gm10544, Pcdhga6, Pcdhgc4, Gm38182, ENSMUSG00000118056, Gnpda1, Gm8302, Stk32a, Myot, Dcp2, Ap3s1, Atg12, ENSMUSG00000117411, ENSMUSG00000093158, Gm49975, Dtwd2, Gm16283, Ndst1, Cd74,
Slc26a2, Gm46637, Lncbate10, Bvht, Mir143, Gm37643, Afg3l2, ENSMUSG00000088753, Spire1, Ccdc68, 4930503L19Rik, Stard6, Acaa2, ENSMUSG00000088689, Gm23119, Gm26202, Katnal2, Pias2, St8sia5, ENSMUSG00000073532, Atp5f1a, Epg5, ENSMUSG00000098165, Rbfaos, Rbfa,
Hsbp1l1, 4930445N18Rik, Zfp516, Cndp2, Gm50384, Cbln2, Gm23940, ENSMUSG00000117739, ENSMUSG00000082848, Tcirg1, Cdk2ap2, 2010003K11Rik, Ctsf, Dpp3, ENSMUSG00000118263, Fosl1, Mus81, ENSMUSG00000117966, Sipa1, Cdc42ep2, Pola2, Majin, Gpha2, Gm50198, Men1,
Map4k2, Pygm, Ccdc88b, Gpr137, Plcb3, Gm50232, Atl3, Slc3a2, Gm25855, Gm24453, Gm24452, Gm25894, ENSMUSG00000108414, ENSMUSG00000118261, Taf6l, Gm49403, ENSMUSG00000114220, Gm50324, Gm50345, Rab3il1, ENSMUSG00000117700, ENSMUSG00000051548, Patl1, ENSMUSG00000090147, D030056L22Rik,
Zfand5, C330002G04Rik, Mir1192, Gm50305, Fxn, Pabir1, Dkk1, Gm32081, Gm46649, Hhex, Gm50150, Blnk, Lcor, Mir8091, Gm47938, Nkx2-3, ENSMUSG00000118236, Slc25a28, BC037704, Cutc, Cox15, Bloc1s2, Slf2, Sema4g, ENSMUSG00000117848
